GO term: choline kinase activity
Species: Mus musculus
Database: Gene Ontology annotations
Description: Catalysis of the reaction: ATP + choline = ADP + choline phosphate + 2 H+.
Identifier: GO:0004103
Parent terms: is a kinase activity; is a phosphotransferase activity, alcohol group as acceptor
Aspect: molecular function
Evidence codes: IBA biological aspect of ancestor; IDA direct assay; IEA electronic annotation; IMP mutant phenotype; ISO sequence orthology; ISS sequence or structural similarity

Genes annotated directly (2):
- Chka (choline kinase alpha): enables, IDA PMID:11964179; IDA PMID:16371353; IDA (occurs in liver) PMID:16861741; IEA; 3 more
- Chkb (choline kinase beta): enables, IMP PMID:16371353; IEA; ISS; IBA; 1 more

Shown not to apply (1):
- Etnk2 (ethanolamine kinase 2): enables, IDA PMID:16861741
